VSX2 (visual system homeobox 2)
Homo sapiens, ChEA3, GTEx co-expression library

Content: the 300 genes whose expression follows the factor's most closely across GTEx samples

Co-expressed genes (300):
GNAT1, AIPL1, RHO, SAG, GNGT1, CRX, PDC, DPYSL5, LANCL1, ANKS1B, FAM171A1, APLP1, TMEM151A, CDK17, TMEFF1, DDHD2, GPATCH11, HCN2, IMPG1, MCTP1, CORO2B, GRID1, SAMD7, ENOPH1, HABP4,
LGI3, ASPNAT, DCTN1-AS1, SPOCK3, FEZ1, WASF1, PEA15, MMD, PPP1R16B, JAKMIP1, PPP2R2B, AKAP11, SYT11, ADORA1, NSG2, EPB41L3, CCDC88A, PLPPR1, RAB40B, STMN4, PTPRA, SLAIN1, ACTR3B, SLC24A2, ELAPOR2,
KIRREL3, MTMR7, CACNA1E, LINC02525, AGPAT5, LINC00641, NETO1, MDGA2, HS3ST5, SLC9A6, CDH8, LGI1, KLHL35, LINC01122, ARPP19, ZCCHC17, OMG, HMGCLL1, GNL1, NCDN, PRR18, SERINC1, PCYT1B, RTN4, C10orf90,
PDE6B, FAHD2CP, DSCAML1, DNAJC6, SH3GL3, AP3M2, LRRTM2, PPP2R2C, LANCL2, GPR158-AS1, NIPA1, PLP1, GDAP1, CAMKV, RNFT2, DTNB, HAPLN2, SYN3, MAG, PLPPR4, GFAP, CLVS1, WNT8A, VSTM2B, KLHL32,
GRM3, FAM169A, SLC32A1, FSD1L, MARCKSL1, PJA1, MGAT3, MAP7D2, GPR37, MBP, CNTNAP4, RAB39B, DPYSL2, TUBA1A, DNAJC18, SYNPR, ATP9A, ASPHD1, NKAIN2, SEPTIN8, PCDHA1, KIF3A, PIANP, GAD2, SHISA7,
SMIM45, LAMP5, MMD2, DLG2, NACAD, AGPAT4, NOVA1, C12orf76, TCEAL5, KCNIP1, CNMD, DDHD1, ULK2, SEC14L5, YJEFN3, LRRC4B, CNTN2, OR2L13, KCNQ3, CNTNAP2, DLX6, GPM6B, C1orf52, ELMO1, TCEAL7,
TSPAN7, ARF3, PPP3CA, HTR6, GRIK4, KCNJ10, RAP1GDS1, ARAF, ALG12, PRKACB, INSYN2A, YWHAE, CALM2, SEC61A2, RAP2A, OTUD7A, RAPGEF5, SH2D5, PLEKHB1, RND2, CSMD1, C1QTNF4, ST8SIA3, TMC7, LINC01102,
LINC01649, EPS15, GRIN2B, GPR27, PACS2, CYP46A1, TMEM144, AASDHPPT, GNG7, SPECC1, AJAP1, PPP3R1, PRMT8, KLHL2, TSR2, GDF1, SOWAHA, MOG, GRIA3, GPR62, LINC01516, PAAF1, MEGF10, NECAB1, GPRC5B,
C18orf32, LMF1, GET1, TBCB, MAP6D1, PTPN5, SLC7A14, PSMD10, PHYHIPL, HTR2C, PITHD1, LINC01551, EPB41L1, TERF2IP, NIM1K, MTURN, DACH2, CACNG4, TULP4, CCDC106, LRRTM1, STK32C, MVB12B, THRA, NOVA2,
DCX, IFNA6, RASGRF2-AS1, DNM3, LINC01616, CNNM1, GPR12, FAM168A, CADM2, CNP, LRRC7, PRKCG, TBC1D12, RAPGEF4-AS1, ATL1, RGS7, PPFIA2, SCN3A, BEX4, TUNAR, PSIP1, PRRT3, CFAP20DC-AS1, SCOC, CNDP1,
HDGFL3, PLAAT3, FBXL16, KIF6, PACC1, SCN1A, CEP15, AKAP5, SIX3, RPRML, LINC00290, ARNT2, CLDND1, MAP7, GNAO1, PPP4R4, SERP2, NKX6-2, FAIM2, DISP3, ARL6IP1, MPP2, VXN, PHLPP1, CSMD2,
EFR3B, SPEF1, SEMA6B, APBA1, PDE1B, HAR1B, TPPP, RIMS4, MZT1, POU3F3, JAKMIP2, GNAL, GALNT13, MAP2K1, NALCN, SORCS3, CSMD3, HDAC2-AS2, OPRK1, PIP4K2A, LINC01630, FAM219A, KCTD13, SOX1-OT, SCD5
